Organism: Canis lupus familiaris
Source: Gene Ontology annotations
Aspect: molecular function
Further genes annotated only to more specific terms: 375
Evidence codes: IEA electronic annotation

Genes annotated directly: enables, IEA (22):
PKD2L1, SLC11A1, SLC11A2, SLC12A1, SLC12A2, SLC30A5, SLC30A7, SLC39A1, SLC39A10, SLC39A11, SLC39A12, SLC39A13, SLC39A14, SLC39A2, SLC39A3, SLC39A4, SLC39A5, SLC39A6, SLC39A7, SLC39A8, SLC39A9, TMEM165

GO term: metal ion transmembrane transporter activity
Enables the transfer of metal ions from one side of a membrane to the other.
Identifier: GO:0046873
Parent terms: is a monoatomic cation transmembrane transporter activity
Child terms with annotated genes: potassium ion transmembrane transporter activity (149); sodium ion transmembrane transporter activity (141); calcium ion transmembrane transporter activity (125); lead ion transmembrane transporter activity (1); magnesium ion transmembrane transporter activity (16); transition metal ion transmembrane transporter activity (39); metal cation:monoatomic cation antiporter activity (32)
